Organism: Homo sapiens
Source: Harmonizome dataset GeneSigDB Published Gene Signatures
Set type: PubMedID
Association: gene-PubMedID associations by PubMedID of publication reporting gene signature
Measurement: association by data aggregation

Genes (23):
TSPAN8, ARHGEF5, OSTF1, H2AX, NR4A2, KIF2C, CHD3, VAV2, SP2, HNRNPA1, CDH1, DRG2, PPP2R5E, CDH17, H2AB3, ATXN7, PPM1D, PA2G4, ERCC3, CSPG4, RGS7, POLA2, CCNG1

Gene set: 15041723-Table2
Study: PMID:15041723
Link: http://genesigdb.org/genesigdb/signaturedetail.jsp?signatureId=15041723-Table2
